# LDLR class B repeat

Organism: Homo sapiens
Source: Harmonizome dataset InterPro Predicted Protein Domain Annotations
Set type: protein domain
Association: protein-protein domain associations by sequence similarity to domain signatures
Measurement: association by computational motif search

Genes (15):
- LRP2 (LDL receptor related protein 2)
- LRP1 (LDL receptor related protein 1)
- LDLR (low density lipoprotein receptor)
- LRP8 (LDL receptor related protein 8)
- NID1 (nidogen 1)
- LRP6 (LDL receptor related protein 6)
- VLDLR (very low density lipoprotein receptor)
- ROS1 (ROS proto-oncogene 1, receptor tyrosine kinase)
- SORL1 (sortilin related receptor 1)
- LRP1B (LDL receptor related protein 1B)
- NID2 (nidogen 2)
- EGF (epidermal growth factor)
- LRP5L (LDL receptor related protein 5 like (pseudogene))
- LRP5 (LDL receptor related protein 5)
- LRP4 (LDL receptor related protein 4)

Link: https://www.ebi.ac.uk/interpro/entry/IPR000033
